MAF (MAF bZIP transcription factor)
Homo sapiens, ChEA3 tissue library, heart

Content: genes co-expressed with the factor in samples of this tissue

Co-expressed genes (300):
SELENOP, RERG, SLC40A1, FMO1, FMR1, TSHZ2, LUM, MS4A7, PNRC2, TSHZ1, OLFML1, COL14A1, ZNF395, IGFBP5, SAP30L, CD4, SMARCA2, GATM, RCOR3, ARPIN, C2orf68, TRANK1, CSTF2T, ALDH3A2, RHOU,
MAFB, SATB1, ZCCHC24, ARL10, RCBTB2, BKGD, PCMTD2, SNX1, CD47, SOX6, SON, NHLRC3, GIGYF2, FRZB, C11orf58, PLTP, FMOD, IQSEC1, CAB39L, MS4A6A, EEPD1, NYNRIN, ARMCX1, GBP4, PLAGL1,
H6PD, TOMM70, GTF2IRD2B, DCAF8, RNASE6, ULK2, PPP2R5C, ENPEP, SH3BP2, RBMS1, PJA2, CD200R1, CDK5RAP2, APOOL, RGL1, HLX, DENND2A, HNMT, ATG14, PRKAR2A, ATP7B, COL27A1, LONP2, WT1, SOS1,
IGSF10, LCP2, MIDEAS, CD86, LPAR6, SCAND2P, ASCC1, PAG1, NAPEPLD, CCDC3, CDKN1C, CAPN6, TGFBR3, DCN, KIAA1217, CD28, SLC60A1, RNF144A, TFDP2, PTGR3, SVIL, FBXL17, YTHDC1, ERAP1, CPEB3,
LEPROTL1, FAM217B, CLPX, YY1, ICA1L, CD37, CTDSP2, MSI2, ANKRD10, NTRK2, DIS3L, CEP85L, FAM13A, C1orf116, ZFP36L2, MS4A4A, SSXP10, MAN1A1, ABCA5, FAM110B, HDAC4, TSPAN7, COL15A1, SLCO2B1, CSF1R,
SENP7, IGF1, SMOC2, HLA-DMB, PDGFD, LZIC, SESN1, CX3CR1, KAT6B, ASXL2, BIVM, ARRB1, IFI44L, ANKRD46, OMD, ZBTB25, ZNF780B, PPP2R3A, BCL2, PON1, FBXO21, WASL, BTN3A2, UFL1, IBA57,
SLC25A27, HIP1, CCNI, ITIH5, SERPINE3, MSR1, FSD2, APPL1, RALGAPA2, SCN3B, ZBTB44, PPP3CB, HAND2, EID1, EDNRA, PABIR1, UVSSA, CDKN1B, PPP1R3E, PDZRN3, FBXL3, TARS3, NEURL1B, KRT18P5, USF3,
TRIM52, ITGB6, KIF13A, GHR, MPHOSPH8, TOB1, CLK4, SAR1B, DNAAF9, SLC25A40, MTSS1, EEF2K, RRAGD, SCO1, NAA30, PIK3CG, FAM76A, LMOD3, IL10, KPNA4, EFNB2, RAB12, C1orf21, CICP27, SLITRK6,
VPS36, OTULINL, EPM2AIP1, IRF8, ARNT, SARAF, IGF2, CIPC, PNISR, AHDC1, AXIN2, PPARGC1B, CNOT4, CBFA2T2, DMAC2L, RNF150, SPG11, CMPK2, ZYG11B, OAS3, ZMYND11, LUC7L3, AGO4, PRDM11, SIGLEC1,
PLXDC1, MORC3, RNASE1, KIF1B, ZNF33A, OSBPL1A, MED28, PTGR2, LMBRD1, PTCD2, ZEB2, PARP9, SLC16A14, C10orf71, MRC1, ENSA, ZNF302, P2RY14, ABO, ELF2, SLK, PHF10, THAP12, KMT2E, FOXJ3,
ZNF791, ZBTB7C, CBR4, NR3C2, UBQLN2, FAXDC2, ZSCAN30, PXMP4, XIAP, PARM1, FGG, ST13, TRIM69, KLHDC10, RBP4, UBN2, ASB8, COBLL1, TNFSF10, LHX2, BOC, RGPD5, RIPOR3, SPTBN2, C3orf70,
GCFC2, RNF146, SOBP, PCDHB18P, THUMPD1, RREB1, TLL1, DCTN6, ERMP1, RAVER2, RPRD1B, CCDC8, WDR91, ZNF75D, LAIR1, COG5, RBL2, MCM3AP, UBE3A, CUL5, BRD10, TSPYL4, TMEM106B, ANKS1A, SETDB2
